Organism: Canis lupus familiaris
Source: Gene Ontology annotations
Aspect: biological process
Evidence codes: IEA electronic annotation

Genes annotated directly (2):
- GAS6 (growth arrest specific 6): involved in, IEA
- RASGRP1 (RAS guanyl releasing protein 1): involved in, IEA

GO term: positive regulation of natural killer cell differentiation
Any process that activates or increases the frequency, rate or extent of natural killer cell differentiation.
Identifier: GO:0032825
Synonyms: positive regulation of NK cell differentiation; up regulation of natural killer cell differentiation; up-regulation of natural killer cell differentiation; upregulation of natural killer cell differentiation
Parent terms: is a positive regulation of natural killer cell activation; is a regulation of natural killer cell differentiation; is a positive regulation of lymphocyte differentiation
Regulates: positively regulates natural killer cell differentiation
